# GO0010957 negative regulation of vitamin d biosynthetic process

Organism: Homo sapiens
Source: miEAA, miRWalk GO mature

microRNAs (23):
hsa-let-7a-5p hsa-miR-1-3p hsa-miR-124-3p hsa-miR-138-5p hsa-miR-146a-5p hsa-miR-146b-5p hsa-miR-148b-3p hsa-miR-153-3p hsa-miR-155-5p hsa-miR-15a-5p hsa-miR-16-5p hsa-miR-181a-5p hsa-miR-182-5p hsa-miR-203a-3p hsa-miR-204-5p hsa-miR-21-5p hsa-miR-210-3p hsa-miR-26b-5p hsa-miR-335-5p hsa-miR-545-3p hsa-miR-630 hsa-miR-9-5p hsa-miR-92a-3p
